Organism: Homo sapiens
Source: Enrichr library Rummagene signatures
Set type: gene sets mined from supplementary tables of open-access papers
Resource: https://rummagene.com/

Labelled up (16):
FZD8, LARP1, MLXIPL, NOVA1, NR6A1, PF4, PF4V1, PHB2, PPP1CA, RAB26, RGMA, SNAI2, SRF, TRIM6, USP2, VWC2L

Gene set: PMC6547541-13059 2019 1713 MOESM2 ESM.xlsx-Deg UP-Unnamed 12
Study: PMC6547541
